Organism: Macaca mulatta
Source: Gene Ontology annotations
Aspect: biological process
Evidence codes: IBA biological aspect of ancestor; IEA electronic annotation

Genes annotated directly (5):
- HAVCR2 (hepatitis A virus cellular receptor 2): involved in, IBA; IEA
- PIK3AP1 (phosphoinositide-3-kinase adaptor protein 1): involved in, IEA
- SCIMP (SLP adaptor and CSK interacting membrane protein): involved in, IEA
- TLR7 (toll like receptor 7): involved in, IBA; IEA
- UNC93B1 (unc-93 homolog B1, TLR signaling regulator): involved in, IBA; IEA

GO term: toll-like receptor 7 signaling pathway
The series of molecular signals initiated by a ligand binding to the endolysosomal toll-like receptor 7.
Identifier: GO:0034154
Synonyms: TLR7 signaling pathway; toll-like receptor 7 signalling pathway
Parent terms: is a endolysosomal toll-like receptor signaling pathway
